nucleoside transmembrane transport
Aspergillus nidulans FGSC A4, Gene Ontology annotations

The directed movement of nucleoside across a membrane.

Identifier: GO:1901642
Synonyms: nucleoside membrane transport
Parent terms: is a nucleoside transport; is a transmembrane transport
Child terms with annotated genes: uridine transmembrane transport (1)
Aspect: biological process
Evidence codes: IBA biological aspect of ancestor; IEA electronic annotation

Genes annotated directly (2):
- ANIA_02053 (nucleoside transmembrane transporter FUN26): involved in, IEA
- ANIA_05493 (protein cntA): involved in, IBA; IEA
